Gene set: chondroblast
Species: Danio rerio
Database: FishEnrichr library Anatomy GeneRIF
Set type: genes linked to the term through PubMed papers that mention both

Genes (13):
- wnt9a (wingless-type MMTV integration site family, member 9A)
- shha (sonic hedgehog signaling molecule a)
- hmgcs1 (3-hydroxy-3-methylglutaryl-CoA synthase 1 (soluble))
- frzb (frizzled related protein)
- gpc4 (glypican 4)
- ihha (Indian hedgehog signaling molecule a)
- kif5ba (kinesin family member 5B, a)
- wls (Wnt ligand secretion mediator)
- scfd1 (sec1 family domain containing 1)
- ptk2ab (protein tyrosine kinase 2ab)
- wnt5b (wingless-type MMTV integration site family, member 5b)
- gli1 (GLI family zinc finger 1)
- 192346
